# ZNF18 (zinc finger protein 18)

Organism: Homo sapiens
Source: ChEA3, Enrichr query co-occurrence library
Content: the 300 genes that most often appear with the factor in gene lists submitted for enrichment analysis

Co-occurring genes (298):
NCOA3, EGR1, BHLHE40, AURKB, LRIG1, HHAT, HECA, PXDN, GADD45B, HOOK2, FOS, JUN, DDIT4, PGAP3, IRS2, FEM1C, PRNP, PDPK1, ARID5B, CDKN1A, CTDSP2, TRAF3, NFKBIA, SGK1, HOOK1,
PTP4A3, ARRDC3, NFIL3, ITM2C, GADD45A, ZFHX3, JARID2, DNPEP, MLF2, BTG2, EPRS1, PRKCSH, CELSR1, RGS2, DUSP12, TRIB1, TSC22D3, TXNIP, MELTF, GADD45G, MYC, DDR2, THBS1, CITED2, PKN1,
DHX8, GATD3, PDE4B, RHOB, PLPPR3, ATF3, ERRFI1, STAT1, CHD7, FANCA, PITRM1, PIK3R1, BTG1, BCL6, TINAGL1, KDM5B, NDRG1, SERPINB8, ZFP36L1, FKBP5, MRTFA, MKNK2, KLF10, CSRNP1, KLF6,
PRICKLE1, PIM3, COLEC11, DUSP6, MAP2K4, FOSL2, ID2, EGR2, POLR1B, CBX4, MIDN, ETS2, ABCA1, BIRC3, HYAL1, GNPDA1, TGIF1, CEMIP2, JUNB, BCL3, SLC2A1, FLNB, SERTAD1, B3GNT2, CEBPD,
PIGU, NFIA, SIPA1L2, IRF1, SMIM29, IER5, BCL2L11, ZFP36, EFNA2, SGK3, CHD6, NOCT, FOXO1, POLR1G, PELI1, ENC1, PAG1, BCL11A, KDM4B, ID3, MNT, OSER1, FOXO3, TLE4, JUND,
NABP1, CADPS2, CPEB4, CD83, KLF9, SOCS2, DDIT3, SULF2, EPS8, ZSWIM6, MAFF, TENT5A, STC2, TOB1, BRIP1, CCN2, SESN2, TLE3, SESN1, SOX4, ID1, TIPARP, BMAL1, DHX15, AKAP13,
ARHGEF3, NR1D2, NFKBIZ, SPRED2, CHEK2, ZBTB16, PGF, TSC22D1, NFATC1, SOCS3, INSIG1, SLC38A1, PHLDA1, SQSTM1, TNFAIP8, SMAD7, CIRBP, MAFB, FBF1, VPS37B, DLEC1, ETS1, FBXO33, SATB1, NPPC,
KLF4, NAPSA, FYN, ATOSA, CEBPB, SLC2A3, SASH1, TNFAIP3, CSTB, GTPBP4, LGMN, SRCAP, SLC38A2, KLF7, FGFR1, RORA, BAIAP2, STAT3, IRF2BP2, HIVEP1, MEF2C, LONP1, IER3, NEDD4L, ABTB2,
PLK3, JMJD1C, TMCC3, PLK2, CREBRF, PPP1R15A, BMF, TNS3, IFRD1, MYLIP, RETREG1, DUSP5, ITPR1, PCDHB16, ELL2, ADRB2, TRIM8, TLE1, KLF2, EIF1, RALGAPA2, NAV2, IGF1R, WEE1, LONRF1,
PRDM1, EXT1, VEGFA, SIK1, WSB1, HBP1, H1-2, TIAM1, YPEL5, LPIN1, PFKFB3, MRPL41, ADM, SYNE1, AHR, EGLN3, PMAIP1, SERPINE1, KDM6B, HDAC4, STK17B, HIVEP2, NEURL1, ARID3A, NR4A2,
CRY2, CISD2, NUAK1, MXI1, VSIG2, RERE, FZD9, AHI1, MEIS1, KLHL24, TCF7L2, MXD1, DAAM1, NR4A1, ETV5, ZMYND8, SORL1, CLK4, ZHX2, ARID1B, PDCD4, BHLHE41, LMO7, BASP1, ST3GAL1,
RPS6KA2, POLR2D, IFIT3, ELL, DHRS3, H6PD, CCNG2, GABARAPL1, ACSL1, HMOX1, HERPUD1, SREBF1, LCOR, GBE1, RASSF5, PNRC1, DDOST, RAB8B, PPM1H, AHNAK, PMEPA1, AFF3, GLUL
